# Adrenal Gland Male 60-69

Organism: Homo sapiens
Source: Enrichr library GTEx Tissues V8 2023
Set type: genes expressed above or below average in a tissue or tissue sample
Resource: https://gtexportal.org/home/

Up-regulated or higher (100):
AADAC, ABCB1, ABCC3, ABCF3, ADGRV1, AKAP7, AKR1B1, ALAD, ALAS1, ALKAL2, AMHR2, AS3MT, ASB4, C2CD2, C4B, CELA1, CIMIP2B, CLRN1, CREBL2, CTNNAL1, CYB561A3, CYB5B, CYP11A1, CYP11B1, CYP11B2,
CYP17A1, CYP21A2, DEXI, DHCR24, DLK1, DUSP16, EPHX1, ERN1, FAM43B, FDX1, FDXR, FNDC4, GALM, GNPTG, GRAMD1B, GRPEL1, GSTA1, GSTA3, GSTA4, HDHD3, HOXA5, HSD3B2, HSPD1, HSPE1, IDH1,
IFITM10, KCNJ5, KCNK3, KCNN2, KCNQ1, KLHDC8B, KLHL4, LONP1, MAP3K15, MAP3K5, MC2R, MCOLN3, MGARP, MRAP, NR0B1, NR5A1, NXPH1, PAPSS2, PEBP1, PEX3, PLBD2, POR, PORCN, PPIF, QPRT,
RARRES2, RBBP7, RBKS, RDX, RGN, RMDN2, SCAP, SCARB1, SEMA6A, SLC16A9, SLC23A2, SLC47A1, SLC8B1, SNTB1, SOAT1, SREBF1, STAR, TBC1D8B, TBX3, TKFC, TM7SF2, WHRN, ZNF275, ZNF280A, ZNF836
